XBP1P1 (Homo sapiens): relations recorded in curated interaction databases

XBP1P1 interacts with GTF2H3 (BioGRID) [PMID 12080057]; GTF2H4 (BioGRID) [PMID 12080057]; MNAT1 (BioGRID) [PMID 10801852]; PSMC5 (BioGRID) [PMID 14706819].